Disease: CHOPS Syndrome
Species: Homo sapiens
Database: Rat Genome Database disease ontology annotations
Description: This is a multiple congenital anomaly syndrome with delayed psychomotor development with intellectual disability, short stature, obesity, variable dysmorphic facial features (round face, proptosis, hypertelorism, thick eyebrows and hair, long eyelashes, short nose and downturned corners of the mouth), heart defects, increased chance of chronic lung disease, skeletal defects such as brachydactyly, gastroesophageal reflux.
Identifier: DOID:9006799
Synonyms: CHOPS; cognitive impairment, coarse facies, heart defects, obesity, pulmonary involvement, short stature, and skeletal dysplasia; Cognitive impairment-coarse facies-heart defects-obesity-pulmonary involvement-short stature-skeletal dysplasia syndrome
Parent terms: is a bone development disease; is a cognitive disorder; is a heart septal defect; is a syndrome; is a lung disease; is a Facies; is a Multiple Abnormalities; is a obesity
Evidence codes: IAGP association of genotype and phenotype

Genes annotated directly (1):
- AFF4 (ALF transcription elongation factor 4): IAGP from ClinVar; IAGP from OMIM; IAGP from ClinVar PMID:17576681; 3 more
